# 420 min post first-cleavage Ce

Organism: Caenorhabditis elegans
Source: WormBase development annotations

The time period encompassing the 420th minute post first cleavage at 20 Centigrade with respect to Sulston's lineage tree.

Genes expressed at this stage: WBPaper00040986 (56):
egl-5, dhhc-10, nfyb-1, nhr-69, fkh-4, die-1, saeg-2, attf-4, sup-37, ceh-16, nhr-68, glp-1, mnm-2, nhr-23, mab-5, elt-6, R144.3, rad-54.L2, pal-1, lsy-27, madf-10, rbm-26, dsl-1, swsn-7, sdz-28,
tps-2, cdc-5L, nhr-25, eor-1, ceh-6, gadr-1, ttx-3, pha-4, F21D5.9, lin-26, nhr-49, nhr-171, ceh-43, cnd-1, unc-130, tbx-8, elt-1, moe-3, alr-1, zip-8, egl-27, C25D7.10, ceh-21, pgp-3, ceh-41,
myrf-2, ama-1, lin-39, cep-1, C50F7.5, ges-1

Identifier: WBls:0000531
Parent terms: is a occurrent; is a C. elegans life stage occurring during comma embryo; part of comma embryo Ce
